LRRC70 (Homo sapiens): relations recorded in curated interaction databases

LRRC70 interacts with H2BC9 (IntAct/BioGRID) [PMID 30021884]; NR3C1 (BioGRID) [PMID 31182584]; RNF123 (BioGRID) [PMID 29676528].